N-acetyllactosaminide alpha-2,3-sialyltransferase activity
Sus scrofa, Gene Ontology annotations

Catalysis of the reaction: a beta-D-galactosyl-(1->4)-N-acetyl-beta-D-glucosaminyl derivative + CMP-N-acetyl-beta-neuraminate = an N-acetyl-alpha-neuraminyl-(2->3)-beta-D-galactosyl-(1->4)-N-acetyl-beta-D-glucosaminyl derivative + CMP + H+.

Identifier: GO:0008118
Synonyms: N-acetyllactosaminide alpha-2,3-sialyltransferase
Parent terms: is a sialyltransferase activity
Aspect: molecular function
Evidence codes: IEA electronic annotation

Genes annotated directly (3):
- ST3GAL3 (ST3 beta-galactoside alpha-2,3-sialyltransferase 3): enables, IEA
- ST3GAL4 (ST3 beta-galactoside alpha-2,3-sialyltransferase 4): enables, IEA
- ST3GAL6 (ST3 beta-galactoside alpha-2,3-sialyltransferase 6): enables, IEA
